Organism: Homo sapiens
Source: Enrichr library DepMap CRISPR GeneDependency CellLines 2023
Set type: genes whose CRISPR knockout reduces the fitness of a cancer cell line
Resource: https://depmap.org/

Genes (293):
CDK6, SLC2A1, SHLD2, OR6C6, CPOX, THOC6, SLC4A7, MOG, NACA2, RBM12, PCNX3, EPOP, WAC, CCDC6, RAPGEFL1, PDCL, MRPS27, UBE2O, SELENOW, SCYL1, PTP4A2, GATA2, HAPLN2, ARID1A, JUNB,
FLII, IGF1R, GMNN, TSPYL5, ARHGEF7, EIF5B, PDCL3, FAM185A, KIF22, PLEKHM1, RBM33, FURIN, SMARCA4, CYFIP1, UBE2H, LRRC37A2, H2AC7, NEK1, HAP1, DPM3, ZC3H10, NCKAP1, EGFR, MT1G, PNISR,
BAP1, RRAD, PRPF39, LMNB1, ABRAXAS1, TMEM167A, ASPM, TUBE1, PRDM10, EAF1, CENPP, KRAS, PYM1, CRYGD, TBL1XR1, MZT2A, PXN, LAMTOR1, RRAGA, LRRC37B, YEATS2, CHTF18, NUP35, WASHC3, NAGLU,
UFC1, RHOA, SNRNP48, CIAO2A, ALDOC, WDR4, LARP1, UBR5, CNOT10, GZMA, C19orf25, INS, MAEA, ARF6, GJC3, GTF3C6, VPS53, CRK, ADAT3, RPL41, NFRKB, GOLT1B, CIT, IMPDH2, NAMPT,
AHR, CEPT1, OST4, FAM168A, UBA5, NAALADL1, GLMN, FAF2, IER3IP1, NIPBL, TRNAU1AP, SIGLEC11, RUNX2, ZC3H13, VMA21, AMPD2, NSMCE1, SPAG5, RTRAF, RHPN1, NKAPD1, ZNF587, CD276, STIP1, SLC25A38,
GOLGA8R, ERBB2, CAD, H3-3B, CNOT9, MAPK1, CEP131, ZNF428, PIK3CA, CDH1, TBC1D10C, NCDN, BRD2, RBM15, ODF1, HOXB6, NASP, PEX13, DOLPP1, ARNT, EDC4, AKIRIN1, SLC25A5, TUBD1, KCNJ9,
ASS1, UQCC3, LYRM2, CTAGE9, HIKESHI, PTTG1, FAAP20, MYBL2, WAPL, TADA3, PBRM1, GORASP2, C9orf78, EPN3, GET1, PTGER1, BCL9, STX4, NDUFA13, KMT2B, ICE2, RAB7A, SINHCAF, CNOT2, ZMYM2,
GOLGA6D, POLR3D, APH1A, TACC3, EXOC8, COASY, KIF14, EFR3A, HAPSTR1, TPRKB, UBA6, TGFBR2, HECTD1, XPR1, CUL2, RICTOR, DPM2, BCAP31, SNAI2, RNF40, KLF5, SFTA2, C1QTNF4, EMC1, PTMS,
PKN2, NSMCE2, FERMT2, H2AC8, DUSP3, MED10, CTBP2, TSC22D2, MBTD1, EMC4, NXT1, GLRX3, EEF1E1, RANBP1, SETDB1, WDR26, H3C1, H1-2, HUS1, KRTAP10-9, BPNT1, SHOC2, GPR20, ZNF91, MED7,
KIDINS220, CSDE1, DICER1, KRTAP5-3, BRMS1, PRAMEF18, TRIM28, OR4K1, RRAGC, UBE2V1, AIFM1, MED25, CELF1, UFM1, CXCL2, DUXA, LAMTOR4, ATXN10, VEZT, SVBP, POT1, RAB6A, NSMCE4A, GALNS, ZNF273,
CDC25A, PIGY, SMARCC1, RAB10, MED19, FBXO11, MT2A, ARID2, PHF12, ZDHHC11, OR10A4, SOWAHC, TIMM17A, PEX5, HNRNPD, BCL6, TTC7A, RANBP3, MIX23, LSM14A, ZNF593, ARHGAP11A, HSF1, PPA2, ZFP91,
PQBP1, TLN1, PPARG, NUP188, GTF2I, RGPD4, UBE2S, HEMK2, KPNA6, HSPA4, UFL1, NDE1, SLF2, MARK2, TMEM178A, EDRF1, PCDHB7, PDPR

Gene list: PACADD-119
